Stress-activated protein kinase JNK1 (JNK1)
Therapeutic Target Database, clinical trial target

Gene: MAPK8
Synonyms: Stress-activated protein kinase 1c; SAPK1c; PRKM8; Mitogen-activated protein kinase 8; MAPK 8; MAP kinase 8; JNK-46; C-Jun N-terminal kinase 1
Class: Kinase
EC number: EC 2.7.11.24
Function: Extracellular stimuli such as proinflammatory cytokines or physical stress stimulate the stress-activated protein kinase/c-Jun N-terminal kinase (SAP/JNK) signaling pathway. In this cascade, two dual specificity kinases MAP2K4/MKK4 and MAP2K7/MKK7 phosphorylate and activate MAPK8/JNK1. In turn, MAPK8/JNK1 phosphorylates a number of transcription factors, primarily components of AP-1 such as JUN, JDP2 and ATF2 and thus regulates AP-1 transcriptional activity. Phosphorylates the replication licensing factor CDT1, inhibiting the interaction between CDT1 and the histone H4 acetylase HBO1 to replication origins. Loss of this interaction abrogates the acetylation required for replication initiation. Promotes stressed cell apoptosis by phosphorylating key regulatory factors including p53/TP53 and Yes-associates protein YAP1. In T-cells, MAPK8 and MAPK9 are required for polarized differentiation of T-helper cells into Th1 cells. Contributes to the survival of erythroid cells by phosphorylating the antagonist of cell death BAD upon EPO stimulation. Mediates starvation-induced BCL2 phosphorylation, BCL2 dissociation from BECN1, and thus activation of autophagy. Phosphorylates STMN2 and hence regulates microtubule dynamics, controlling neurite elongation in cortical neurons. In the developing brain, through its cytoplasmic activity on STMN2, negatively regulates the rate of exit from multipolar stage and of radial migration from the ventricular zone. Phosphorylates several other substrates including heat shock factor protein 4 (HSF4), the deacetylase SIRT1, ELK1, or the E3 ligase ITCH. Phosphorylates the CLOCK-ARNTL/BMAL1 heterodimer and plays a role in the regulation of the circadian clock. Phosphorylates the heat shock transcription factor HSF1, suppressing HSF1-induced transcriptional activity. Phosphorylates POU5F1, which results in the inhibition of POU5F1's transcriptional activity and enhances its proteosomal degradation. Serine/threonine-protein kinase involved in various processes such as cell proliferation, differentiation, migration, transformation and programmed cell death.

Drugs by highest clinical status
Phase 1: NKP-1339 (inhibitor)
Patented: PMID25991433-Compound-H3 (inhibitor); PMID25991433-Compound-H2 (inhibitor); PMID25991433-Compound-E5 (inhibitor); PMID25991433-Compound-E1 (inhibitor); PMID25991433-Compound-G4 (inhibitor); PMID25991433-Compound-K2 (inhibitor); PMID25991433-Compound-G2 (inhibitor); PMID25991433-Compound-G1 (inhibitor); PMID25991433-Compound-Eb (inhibitor); PMID25991433-Compound-E2 (inhibitor); PMID25991433-Compound-G5 (inhibitor); PMID25991433-Compound-H1 (inhibitor); PMID25991433-Compound-E4 (inhibitor); PMID25991433-Compound-E3 (inhibitor); PMID25991433-Compound-K1 (inhibitor); PMID25991433-Compound-A10 (inhibitor); PMID25991433-Compound-A6 (inhibitor); PMID25991433-Compound-D2 (inhibitor); PMID25991433-Compound-N3 (inhibitor); PMID25991433-Compound-A11 (inhibitor); PMID25991433-Compound-A8 (inhibitor); PMID25991433-Compound-D1 (inhibitor); PMID25991433-Compound-N1 (inhibitor); PMID25991433-Compound-A2 (inhibitor); PMID25991433-Compound-A7 (inhibitor); PMID25991433-Compound-A9 (inhibitor); PMID25991433-Compound-A5 (inhibitor); PMID25991433-Compound-A3 (inhibitor); 7-azaindole derivative 1 (inhibitor); 7-azaindole derivative 5 (inhibitor); PMID25991433-Compound-P6 (inhibitor); PMID25991433-Compound-J3 (inhibitor); PMID25991433-Compound-P1 (inhibitor); PMID25991433-Compound-O3 (inhibitor); PMID25991433-Compound-L1 (inhibitor); PMID25991433-Compound-J2 (inhibitor); 7-azaindole derivative 3 (inhibitor); 7-azaindole derivative 2 (inhibitor); PMID25991433-Compound-P5 (inhibitor); PMID25991433-Compound-P4 (inhibitor); PMID25991433-Compound-J5 (inhibitor); PMID25991433-Compound-F2 (inhibitor); PMID25991433-Compound-A1 (inhibitor)
Preclinical: COR-D
Investigative: 2-(2-propoxypyrimidin-4-ylamino)benzoic acid (inhibitor); 2-(2-(butylamino)pyrimidin-4-ylamino)benzoic acid (inhibitor); 2-(2-phenoxypyrimidin-4-ylamino)benzoic acid (inhibitor); 2-(2-butoxypyrimidin-4-ylamino)benzoic acid (inhibitor); 2-(2-(phenylamino)pyrimidin-4-ylamino)benzamide (inhibitor); N-(6-ethoxypyridin-2-yl)acetamide (inhibitor); 2-(2-sec-butoxypyrimidin-4-ylamino)benzoic acid (inhibitor); 2-(2-(pentyloxy)pyrimidin-4-ylamino)benzoic acid (inhibitor); Phylomers (inhibitor); N-(4-amino-6-butoxy-5-cyanopyridin-2-yl)acetamide (inhibitor); Aminopyridine deriv. 2 (inhibitor); N-(4-amino-5-cyano-6-ethoxypyridin-2-yl)acetamide (inhibitor); JNK-IN-8 (inhibitor); AS-601245 (inhibitor); 2,6-Dihydroanthra/1,9-Cd/Pyrazol-6-One (inhibitor); NM-PP1 (inhibitor); N-(4-amino-5-cyano-6-phenylpyridin-2-yl)acetamide (inhibitor); KT-5720 (inhibitor); STAUROSPORINONE (inhibitor); Ro31-8220 (inhibitor); KN-62 (inhibitor); CI-1040 (inhibitor); 4,5,6,7-tetrabromo-1H-benzo[d][1,2,3]triazole (inhibitor); Bisindolylmaleimide-I (inhibitor); RO-316233 (inhibitor)
